Organism: Xenopus tropicalis
Source: Alliance of Genome Resources disease annotations
Evidence codes: IEA electronic annotation

Associated genes (10):
- actb (actin, beta): implicated via orthology, IEA based on Act88F (Dme)
- actc1 (actin, alpha, cardiac muscle 1): implicated via orthology, IEA based on actc1b (Dre)
- actg1 (actin gamma 1): implicated via orthology, IEA based on Act88F (Dme)
- ankrd1 (ankyrin repeat domain 1 (cardiac muscle)): implicated via orthology, IEA based on ANKRD1 (Hsa)
- klhl41 (kelch like family member 41): implicated via orthology, IEA based on Klhl41 (Mmu)
- neb (nebulin): implicated via orthology, IEA based on neb (Dre)
- tnnt1 (troponin T1, slow skeletal type): implicated via orthology, IEA based on up (Dme)
- tnnt2 (troponin T2, cardiac type): implicated via orthology, IEA based on up (Dme)
- tnnt3 (troponin T3, fast skeletal type): implicated via orthology, IEA based on up (Dme)
- tpm2 (tropomyosin 2): implicated via orthology, IEA based on TPM2 (Hsa)

Further genes annotated to more specific terms (10):
- acta1 (actin, alpha 1, skeletal muscle)
- cfl1 (cofilin 1 (non-muscle))
- cfl2 (cofilin 2 (non-muscle))
- ctns (cystinosin, lysosomal cystine transporter)
- dstn (destrin, actin depolymerizing factor)
- kbtbd13 (kelch repeat and BTB (POZ) domain containing 13)
- klhl40 (kelch like family member 40)
- MGC75582 (MGC75582, possible similarity to act2)
- myo18b (myosin 18b)
- mypn (myopalladin)

Disease: nemaline myopathy
A congenital myopathy characterized by generally non-progressive muscle weakness of varying severity and problems with the tone and contraction of skeletal muscles. The muscle cells contain abnormal clumps of threadlike material called nemaline bodies.
Identifier: DOID:3191
Synonyms: nemaline body disease; nemaline myopathies; nemaline rod disease; nemaline rod myopathy; Rod Body Disease; Rod-Body Myopathies
Parent terms: is a congenital myopathy
Child terms with annotated genes: Klippel-Feil syndrome 4 (1); nemaline myopathy 3 (2); nemaline myopathy 2 (1); nemaline myopathy 9 (1); nemaline myopathy 8 (1); nemaline myopathy 11 (1); nemaline myopathy 7 (4); nemaline myopathy 6 (1); nemaline myopathy 5 (1)
